Set: GOBP_RECEPTOR_MEDIATED_VIRION_ATTACHMENT_TO_HOST_CELL
Species: Mus musculus
Database: MSigDB 2026.2.Mm, GO biological process
Description: receptor-mediated virion attachment to host cell
Exact source: GO:0046813

Members (5):
- Lrrc15 (leucine rich repeat containing 15)
- Ace2 (angiotensin converting enzyme 2)
- Gas6 (growth arrest specific 6)
- Tmprss2 (transmembrane protease, serine 2)
- Icam1 (intercellular adhesion molecule 1)
